BMPR1B
Homo sapiens, Harmonizome dataset Kinase Library Serine Threonine Kinome Atlas

bone morphogenetic protein receptor, type IB. This gene encodes a member of the bone morphogenetic protein (BMP) receptor family of transmembrane serine/threonine kinases. The ligands of this receptor are BMPs, which are members of the TGF-beta superfamily. BMPs are involved in endochondral bone formation and embryogenesis. These proteins transduce their signals through the formation of heteromeric complexes of 2 different types of serine (threonine) kinase receptors: type I receptors of about 50-55 kD and type II receptors of about 70-80 kD. Type II receptors bind ligands in the absence of type I receptors, but they require their respective type I receptors for signaling, whereas type I receptors require their respective type II receptors for ligand binding. Mutations in this gene have been associated with primary pulmonary hypertension. Several transcript variants encoding two different isoforms have been found for this gene. [provided by RefSeq, Feb 2012] (NCBI Entrez Gene Database, 658)

Set type: kinase
Association: substrate-kinase associations from high-thorughput phosphoproteomics data
Measurement: protein phosphorylation by PSPA

Genes (100):
EIF4G2, ZEB2, RBPJ, NPM3, NEK1, SUPT6H, EIF2B5, MYBL2, CLNS1A, NUCLEOLIN, RILP, FTO, G3BP2, TAOK3, STK4, SENP6, EIF5B, TUBB3, TUBB1, HP1BP3, AQR, PNISR, LIN37, YLPM1, MIER1,
MLPH, TRIP12, BRMS1, PRPF38A, F5, PAPOLA, GTF2I, BZW1, BZW2, ZCRB1, FAM13A, IRAG1, ARID4A, CCDC97, DIS3L2, NPHP1, WASHC2C, WASHC2A, CLGN, SMARCA2, SMARCA4, ARHGAP9, POLR2M, ANKHD1, NOM1,
TCOF1, ABT1, MAPKBP1, MYBBP1A, PSMD2, SRCAP, CERS2, PRDM4, XPC, NOP2, GTF2F1, GCOM1, DHX16, NASP, BCLAF1, MAP1B, PCNP, G3BP1, PWP2, SLC4A2, ANTXR1, ZEB1, PCM1, TYSND1, COIL,
RREB1, FAM161A, HIRIP3, CBL, EIF1AD, BRF1, U2SURP, NES, CPSF3, MTRES1, CTDP1, EEF1B2, BOD1L1, SETD1B, PRPF3, NAP1L1, USO1, NOP56, USP39, QSER1, PURB, LAT2, MSL3, GPATCH11, EIF4G3
